Thermoanaerobacterium thermosulfurigenes: curated Gene Ontology annotations
Source: UniProt-GOA
Evidence codes: EXP inferred from experiment

beta-galactosidase activity (molecular function, GO:0004565)
- lacZ (Beta-galactosidase): enables, EXP PMID:1840542
